# ethanolamine metabolic process

Organism: Escherichia coli K-12
Source: Gene Ontology annotations
Aspect: biological process
Evidence codes: IEA electronic annotation

The chemical reactions and pathways involving ethanolamine (2-aminoethanol), an important water-soluble base of phospholipid (phosphatidylethanolamine).

Genes annotated directly (1):
- eutT (putative ethanolamine utilization cobalamin adenosyltransferase): involved in, IEA

Further genes annotated to more specific terms (16):
eutA eutB eutC eutD eutE eutG eutH eutJ eutK eutL eutM eutN eutP eutQ eutR eutS

Identifier: GO:0006580
Synonyms: ethanolamine metabolism
Parent terms: is a amine metabolic process; is a primary alcohol metabolic process
Child terms with annotated genes: ethanolamine catabolic process (17)
